Organism: Danio rerio
Source: Alliance of Genome Resources curated wild-type expression
Aspect: zebrafish anatomy

Genes expressed here (31):
- ascl1b (achaete-scute family bHLH transcription factor 1b): (Segmentation:5-9 somites, RNA in situ) PMID:7813774
- auts2b (activator of transcription and developmental regulator AUTS2 b): (Segmentation:5-9 somites, RNA in situ) PMID:28626003
- chrd (chordin): (Segmentation:1-4 somites, RNA in situ) PMID:9441687
- crabp2b (cellular retinoic acid binding protein 2, b): (Segmentation:5-9 somites, RNA in situ) PMID:22619388
- cyp26c1 (cytochrome P450 family 26 subfamily C member 1): (Gastrula:Bud, RNA in situ) PMID:19152797; (Segmentation:5-9 somites, RNA in situ) PMID:17164423; 7 more
- dla (deltaA): (Gastrula:Bud, RNA in situ) PMID:40228713
- dtnba (dystrobrevin, beta a): (Segmentation:5-9 somites, RNA in situ) PMID:18042440
- ebf2 (EBF transcription factor 2): (Segmentation:1-4 somites, RNA in situ) PMID:9784615; (Gastrula:Bud, RNA in situ) PMID:9784615
- fgf8a (fibroblast growth factor 8a): (Segmentation:5-9 somites, RNA in situ) PMID:9609821; (Gastrula:Bud, RNA in situ) PMID:17708537; 7 more
- fscn1a (fascin actin-bundling protein 1a): (Segmentation:1-4 somites, RNA in situ) PMID:25607881
- gbx1 (gastrulation brain homeobox 1): (Gastrula:Bud, RNA in situ) PMID:19014486
- her4.1 (hairy-related 4, tandem duplicate 1): (Gastrula:Bud, RNA in situ) PMID:40228713
- her8a (hairy-related 8a): (Segmentation:1-4 somites, RNA in situ) PMID:21586122
- hoxa2b (homeobox A2b): (Segmentation:1-4 somites, RNA in situ) PMID:9425135; (Segmentation:1-4 somites, RNA in situ) PMID:15175248; 2 more
- irx3a (iroquois homeobox 3a): (Segmentation:1-4 somites, RNA in situ) PMID:16217788
- meis2a (Meis homeobox 2a): (Segmentation:5-9 somites, RNA in situ) PMID:11684652
- neurog1 (neurogenin 1): (Gastrula:Bud, RNA in situ) PMID:40228713; (Gastrula:Bud, RNA in situ) PMID:15169758; 4 more
- nr2f2 (nuclear receptor subfamily 2, group F, member 2): (Segmentation:5-9 somites, RNA in situ) PMID:22836912
- nr2f5 (nuclear receptor subfamily 2, group F, member 5): (Segmentation:1-4 somites, RNA in situ) PMID:22836912; (Segmentation:5-9 somites, RNA in situ) PMID:22836912
- pax3a (paired box 3a): (Segmentation:1-4 somites, RNA in situ) PMID:18417109; (Segmentation:5-9 somites, RNA in situ) PMID:18417109
- pax3b (paired box 3b): (Segmentation:5-9 somites, RNA in situ) PMID:18417109
- pou5f3 (POU domain, class 5, transcription factor 3): (Segmentation:1-4 somites, RNA in situ) PMID:7669688; (Segmentation:1-4 somites, RNA in situ) PMID:31520602; 2 more
- sall1a (spalt-like transcription factor 1a): (Segmentation:1-4 somites, RNA in situ) PMID:12590351
- sfrp1a (secreted frizzled-related protein 1a): (Segmentation:5-9 somites, RNA in situ) PMID:16545988; (Segmentation:1-4 somites, RNA in situ) PMID:16545988
- sox11a (SRY-box transcription factor 11a): (Segmentation:1-4 somites, RNA in situ) PMID:10741422
- sox2 (SRY-box transcription factor 2): (Gastrula:Bud, RNA in situ) PMID:31520602
- spry1 (sprouty homolog 1, antagonist of FGF signaling (Drosophila)): (Segmentation:5-9 somites, RNA in situ) PMID:21177344; (Segmentation:1-4 somites, RNA in situ) PMID:29496480; 1 more
- spry2 (sprouty RTK signaling antagonist 2): (Segmentation:5-9 somites, RNA in situ) PMID:29496480; (Segmentation:5-9 somites, RNA in situ) PMID:21177344; 2 more
- spry4 (sprouty homolog 4 (Drosophila)): (Segmentation:1-4 somites, RNA in situ) PMID:21177344
- tshz3a (teashirt zinc finger homeobox 3a): (Segmentation:5-9 somites, RNA in situ) PMID:21714061
- uncx4.1 (Unc4.1 homeobox (C. elegans)): (Gastrula:Bud, RNA in situ) PMID:31193955

Structure: presumptive rhombomere 2
Embryonic structure, part of the neural keel, that gives rise to rhombomere 2.
Identifier: ZFA:0001208
Parent terms: is a anatomical entity; is a embryonic structure; part of hindbrain neural keel
